# Opisthotonus

Organism: Homo sapiens
Source: DisGeNET, all sources
Class: Sign or Symptom

Score 0.1 to 0.3 (31):
ACP2, ADSL, ASPA, CYB5R3, GBA1, GCDH, HPRT1, KCNJ6, MOCS1, MOCS2, OPA1, PTS, TUFM, CDK13, CRLF1, KMT2B, GPHN, SETBP1, PHGDH, PSAT1, NDE1, VPS53, MCCC1, MCCC2, CARS2,
PANK2, TSEN2, CLPB, GLYCTK, TSEN54, ALG11

Score below 0.1, mostly text-mined (1):
- IL2 (interleukin 2)

UMLS: C0151818
